Organism: Rattus norvegicus
Source: Rat Genome Database disease ontology annotations
Evidence codes: ISO sequence orthology

Genes annotated directly (4):
- Cacna1s (calcium voltage-gated channel subunit alpha1 S): ISO from ClinVar PMID:10074484 | susceptibility, ISO from OMIM
- Clcn1 (chloride voltage-gated channel 1): ISO from ClinVar
- Scn4a (sodium voltage-gated channel alpha subunit 4): ISO from ClinVar PMID:10534266
- Slc25a26 (solute carrier family 25 member 26): ISO from ClinVar PMID:25741868

Disease: Hypokalemic Periodic Paralysis, Type 1
Identifier: DOID:9004296
Synonyms: HOKPP1; hypokalemic periodic paralysis 1
Parent terms: is a hypokalemic periodic paralysis
